GO term: ferric iron binding
Species: Schizosaccharomyces pombe
Database: Gene Ontology annotations
Description: Binding to a ferric iron ion, Fe(III).
Identifier: GO:0008199
Parent terms: is a iron ion binding
Aspect: molecular function
Evidence codes: IBA biological aspect of ancestor; IEA electronic annotation

Genes annotated directly (1):
- fxn1 (frataxin): enables, IEA; IBA
